# beta-D-galactosyl-(1->3)-N-acetyl-beta-D-galactosaminide alpha-2,3- sialyltransferase activity

Organism: Mus musculus
Source: Gene Ontology annotations
Aspect: molecular function
Evidence codes: IBA biological aspect of ancestor; IEA electronic annotation; ISO sequence orthology; ISS sequence or structural similarity

Catalysis of the reaction: beta-D-galactosyl-(1->3)-N-acetyl-beta-D-galactosaminyl derivative + CMP-N-acetyl-beta-neuraminate = N-acetyl-alpha-neuraminyl-(2->3)-beta-D-galactosyl-(1->3)-N-acetyl-beta-D-galactosaminyl derivative + CMP + H+.

Genes annotated directly (3):
- St3gal1 (ST3 beta-galactoside alpha-2,3-sialyltransferase 1): enables, IEA
- St3gal2 (ST3 beta-galactoside alpha-2,3-sialyltransferase 2): enables, IEA; ISO
- St3gal4 (ST3 beta-galactoside alpha-2,3-sialyltransferase 4): enables, IEA; ISS; IBA; ISO

Identifier: GO:0047288
Synonyms: monosialoganglioside sialyltransferase
Parent terms: is a sialyltransferase activity
